Organism: Xenopus laevis
Source: Alliance of Genome Resources disease annotations
Evidence codes: IEA electronic annotation

Associated genes (2):
- il17rd.L (interleukin 17 receptor D L homeolog): implicated via orthology, IEA based on IL17RD (Hsa)
- il17rd.S (interleukin 17 receptor D S homeolog): implicated via orthology, IEA based on IL17RD (Hsa)

Disease: hypogonadotropic hypogonadism 18 with or without anosmia
A hypogonadotropic hypogonadism that has material basis in heterozygous or homozygous mutation in the IL17RD gene on chromosome 3p14, sometimes in association with mutation in other genes.
Identifier: DOID:0090076
Synonyms: HH18; IL17RD-RELATED CONDITION
Parent terms: is a autosomal dominant disease; is a autosomal recessive disease; is a hypogonadotropic hypogonadism; is a Olfaction Disorders
